GO term: progesterone secretion
Species: Rattus norvegicus
Database: Gene Ontology annotations
Description: The regulated release of progesterone, a steroid hormone, by the corpus luteum of the ovary and by the placenta.
Identifier: GO:0042701
Parent terms: is a cellular process involved in reproduction in multicellular organism; is a ovulation cycle process; is a steroid hormone secretion; part of luteinization
Aspect: biological process
Evidence codes: IEA electronic annotation; ISO sequence orthology; ISS sequence or structural similarity

Genes annotated directly (2):
- Fzd4 (frizzled class receptor 4): acts upstream of or within, ISO
- Inhba (inhibin subunit beta A): involved in, ISS; IEA; ISO
